Organism: Homo sapiens
Source: Enrichr library Rummagene signatures
Set type: gene sets mined from supplementary tables of open-access papers
Resource: https://rummagene.com/

Labelled down (404):
ABCC10 ABR ACP2 ACTN1 ACTR1A ADAM19 ADAM9 ADAMTS5 ADAMTS9 ADGRA2 ADGRL3 ADRB2 AFAP1L2 AFF3 AGL AHCY AHNAK ALDH2 AMOTL1 ANKRD52 ANLN ANO4 ANTXR1 AP1B1 AP2A1
AP3S1 APAF1 APBB2 APOL6 AR ARB2A ARHGEF6 ARID5B ARL4C ARPC5 ARRDC4 ASCC3 ATP11C ATP7A ATRN ATRNL1 ATXN1 BDKRB2 BDNF BID C2CD2 CACHD1 CACNA1C CALD1 CAMKK2
CARHSP1 CAT CAVIN2 CCDC14 CCDC186 CCDC50 CCN4 CDK6 CFDP1 CHL1 CLSTN2 CNTN4 COL12A1 COL13A1 COL5A2 COTL1 CSAD CTHRC1 CUL4B CYB561 CYB5B CZIB DCAF7 DDAH1 DDHD2
DDX60 DGKQ DHRS1 DHTKD1 DIPK1A DIXDC1 DLL4 DNAH5 DOCK1 DOCK7 DPY19L3 DPYSL3 DSEL DTWD1 DYNLT3 EDIL3 EEF2K EEPD1 EGFR ELFN2 ELL2 EML4 ENDOD1 EPB41L2 EPB41L5
EPHA5 EPHB2 EPN2 ERAP1 ERLEC1 EVI5L EXOC4 EXOC6 FAM219A FAM43A FAM8A1 FKTN FNBP1 FNDC3B FOXL2 FZD2 GALNT10 GALNT2 GALNT6 GALNT7 GBP1 GBP2 GBP3 GFRA1 GGCX
GJA1 GLCE GLRB GLUD1 GLUD2 GM2A GNAI2 GNB4 GORASP2 GPR108 GPR155 GPR180 GPX3 GRIN2A GRK5 GSTM1 GSTM5 GXYLT1 H6PD HEATR5A HECW1 HECW2 HEMK2 HGSNAT HIP1
HIPK2 HIVEP1 HMCN1 HYCC1 IDH1 IFFO2 IL6ST IQCK IQGAP1 ITGA4 ITGA5 ITGA6 ITGB1 ITPR1 JAK1 KATNAL1 KIAA0040 KIAA0513 KLF12 KLF9 KLHL29 KRTAP1-1 KRTAP1-3 KRTAP1-4 KRTAP1-5
LARGE1 LDHA LEPR LHFPL2 LIFR LIMCH1 LMO7 LOX LPP LRATD1 LRCH2 LRP6 MAGI2 MAN1A2 MAP7D3 MARCHF4 MARCKSL1 MBOAT1 MCTP2 MED14 MICAL1 MICAL3 MICU3 MID1 MMD
MOB1B MON2 MOV10 MPI MRTFB MSI2 MTHFD1 MYH9 MYO1C MYO1E NAALADL2 NACC2 NALF1 NDUFA10 NEXN NFAT5 NID1 NIPSNAP3A NIPSNAP3B NLGN1 NLN NPFFR2 NRBP1 NRK NSG1
NT5DC1 NT5E NTM NUCKS1 OLFML2A OXR1 OXTR P4HA1 PAM PDE11A PDE5A PDE6D PDGFRB PFN2 PGM1 PGM2L1 PGM3 PHLDB2 PI4K2B PIEZO2 PITPNM2 PITX1 PKNOX1 PLCB4 PLEKHG2
PLEKHH2 PLIN3 PLXDC2 PLXNA1 PMPCB PNKD PON2 PPIL2 PPIP5K2 PPP2R1B PRKACB PRR5L PRRG1 PSD3 PSTPIP2 PTGS1 PTPN13 PXK RAB10 RAB3B RAB3D RAB4B RALGDS RALGPS2 RASA1
RASGRP3 RAVER2 RBM3 RBM43 RCOR1 RECK RGL1 RGS2 RNF170 RPS6KA2 RUNX2 SAMD4A SANBR SCAMP1 SCN2A SCN3A SCUBE3 SDC2 SEC24D SEMA3A SEMA5A SEMA6A SEPTIN6 SEPTIN8 SGMS2
SH3KBP1 SH3PXD2A SHISAL1 SIDT2 SLC39A11 SLC41A2 SLC4A7 SLC5A3 SLC66A3 SLC6A6 SMAP2 SMIM14 SNAI2 SNTB2 SNX29 SNX29P2 SOX4 SPCS3 SPTLC2 SSBP3 SSH2 SSX2IP ST3GAL5 STC1 STIM2
STK39 STRIP1 STX12 STXBP1 SUCLG2 SYNC SYNPO2 TACR1 TANGO6 TBC1D1 TBC1D24 TBL1X TBL1Y TCTN3 TENT5C TEX2 TGFBR2 TGFBR3 THSD4 TIMP3 TLN2 TM7SF3 TMEM135 TMEM165 TMEM168
TMEM181 TMEM242 TMEM26 TMEM35A TMEM47 TMEM87B TMOD2 TMTC1 TMTC3 TP53 TP53INP2 TPM4 TRERF1 TRIM62 TRPA1 TSPAN11 TTC28 TTLL7 TTYH3 TUBGCP5 TXNDC15 UACA UPRT USO1 USP46
VASH1 VAT1L VAV2 VCL VIM VPS26B VPS29 VPS53 WDFY2 WDR1 WDR47 WDR7 WNT5B WWTR1 ZBTB18 ZCCHC24 ZDHHC21 ZFYVE21 ZNF117 ZNF490 ZNF595 ZNF708 ZNF716 ZNF718 ZNF726
ZNF728 ZNF732 ZNF90 ZNRF1

Gene list: PMC4965549-10.1074 M116.733733 jbc.M116.733733-2.xlsx-miR-30 Predicted Targets-Down 72H
Study: PMC4965549
